# regulation of histone deacetylation

Organism: Homo sapiens
Source: Harmonizome dataset GO Biological Process Annotations 2023
Set type: biological process
Association: gene-biological process associations from curated gene annotations
Measurement: association by literature curation

Any process that modulates the frequency, rate or extent of the removal of acetyl groups from histones. (Gene Ontology, GO_0031063)

Genes (22):
APLNR, BAZ2A, CAMK2D, CTBP1, DR1, FOXP3, ING2, KAT14, KAT2A, KAT2B, MBIP, NIPBL, RRP8, SGF29, SIRT1, SMARCA5, SUV39H1, TADA2A, TADA3, WDR5, YEATS2, ZZZ3

Link: http://amigo.geneontology.org/amigo/term/GO_0031063
